# cytoplasmic mrna processing body

Organism: Homo sapiens
Source: Harmonizome dataset COMPARTMENTS Curated Protein Localization Evidence Scores
Set type: cellular component
Association: protein-cellular component associations by integrating evidence from manual literature curation
Measurement: association by literature curation

A focus in the cytoplasm where mRNAs may become inactivated by decapping or some other mechanism. mRNA processing and binding proteins are localized to these foci. (Gene Ontology, GO_0000932)

Genes (51):
- BTBD2 (BTB domain containing 2)
- DCP1A (decapping mRNA 1A)
- PNRC2 (proline rich nuclear receptor coactivator 2)
- SQSTM1 (sequestosome 1)
- WTIP (WT1 interacting protein)
- MOV10 (Mov10 RNA helicase)
- AJUBA (ajuba LIM protein)
- LSM14A (LSM14A mRNA processing body assembly factor)
- DIS3L2 (DIS3 like 3'-5' exoribonuclease 2)
- CNOT1 (CCR4-NOT transcription complex subunit 1)
- TOP1 (DNA topoisomerase I)
- APOBEC3H (apolipoprotein B mRNA editing enzyme catalytic subunit 3H)
- APOBEC3D (apolipoprotein B mRNA editing enzyme catalytic subunit 3D)
- APOBEC3G (apolipoprotein B mRNA editing enzyme catalytic subunit 3G)
- APOBEC3F (apolipoprotein B mRNA editing enzyme catalytic subunit 3F)
- PAN2 (poly(A) specific ribonuclease subunit PAN2)
- EIF4E (eukaryotic translation initiation factor 4E)
- BTBD1 (BTB domain containing 1)
- LIMD1 (LIM domain containing 1)
- TNRC6A (trinucleotide repeat containing adaptor 6A)
- TRIM21 (tripartite motif containing 21)
- AGO2 (argonaute RISC catalytic component 2)
- TRIM5 (tripartite motif containing 5)
- DCP2 (decapping mRNA 2)
- PATL1 (PAT1 homolog 1, processing body mRNA decay factor)
- UPF1 (UPF1 RNA helicase and ATPase)
- YTHDF2 (YTH N6-methyladenosine RNA binding protein F2)
- LIN28A (lin-28 RNA binding posttranscriptional regulator A)
- EDC4 (enhancer of mRNA decapping 4)
- DDX6 (DEAD-box helicase 6)
- TRIM71 (tripartite motif containing 71)
- CNOT7 (CCR4-NOT transcription complex subunit 7)
- CNOT9 (CCR4-NOT transcription complex subunit 9)
- CNOT3 (CCR4-NOT transcription complex subunit 3)
- CAPRIN1 (cell cycle associated protein 1)
- PSMC2 (proteasome 26S subunit, ATPase 2)
- PSMC3 (proteasome 26S subunit, ATPase 3)
- PSMA4 (proteasome 20S subunit alpha 4)
- PSMA2 (proteasome 20S subunit alpha 2)
- NANOS3 (nanos C2HC-type zinc finger 3)
- NANOS2 (nanos C2HC-type zinc finger 2)
- PSMA6 (proteasome 20S subunit alpha 6)
- POLR2G (RNA polymerase II subunit G)
- POLR2D (RNA polymerase II subunit D)
- RC3H1 (ring finger and CCCH-type domains 1)
- XRN1 (5'-3' exoribonuclease 1)
- AGO4 (argonaute RISC component 4)
- PAN3 (poly(A) specific ribonuclease subunit PAN3)
- AGO1 (argonaute RISC component 1)
- PATL2 (PAT1 homolog 2)
- NOCT (nocturnin)
